# sympathetic ganglion development

Organism: Gallus gallus
Source: Gene Ontology annotations
Aspect: biological process
Evidence codes: IEA electronic annotation

The process whose specific outcome is the progression of a sympathetic ganglion over time, from its formation to the mature structure.

Genes annotated directly: involved in, IEA (6):
- A0A8V0YYW8
- ASCL1 (achaete-scute family bHLH transcription factor 1)
- CTNNB1 (catenin beta 1)
- FZD3 (frizzled class receptor 3)
- NRP2 (neuropilin 2)
- PHOX2B (paired like homeobox 2b)

Identifier: GO:0061549
Parent terms: is a ganglion development; part of sympathetic nervous system development
